mitochondrial small ribosomal subunit
Sus scrofa, Gene Ontology annotations

The smaller of the two subunits of a mitochondrial ribosome.

Identifier: GO:0005763
Synonyms: mitochondrial ribosomal small subunit complex; mitochondrial ribosomal SSU complex
Parent terms: is a organellar small ribosomal subunit; is a mitochondrial protein-containing complex; part of mitochondrial ribosome
Aspect: cellular component
Evidence codes: IBA biological aspect of ancestor; IDA direct assay; IEA electronic annotation; ISS sequence or structural similarity

Genes annotated directly (7):
- A0A8W4FEF6: part of, IEA; IBA
- MRPS17 (mitochondrial ribosomal protein S17): part of, IEA; IBA
- MRPS18B (mitochondrial ribosomal protein S18B): part of, IDA PMID:25837512; ISS; IBA; IEA
- MRPS26 (mitochondrial ribosomal protein S26): part of, IEA; IBA
- MRPS34 (mitochondrial ribosomal protein S34): part of, IBA
- MRPS35 (mitochondrial ribosomal protein S35): part of, IBA
- MRPS9 (mitochondrial ribosomal protein S9): part of, IBA

Genes annotated directly: part of, IBA; IEA (6):
- MRPS11 (mitochondrial ribosomal protein S11)
- MRPS14 (mitochondrial ribosomal protein S14)
- MRPS15 (mitochondrial ribosomal protein S15)
- MRPS2 (mitochondrial ribosomal protein S2)
- MRPS6 (mitochondrial ribosomal protein S6)
- MRPS7 (mitochondrial ribosomal protein S7)

Genes annotated directly: part of, IEA (6):
- LOC102162472 (small ribosomal subunit protein uS12m)
- MRPS10 (mitochondrial ribosomal protein S10)
- MRPS18C (mitochondrial ribosomal protein S18C)
- MRPS27 (mitochondrial ribosomal protein S27)
- MRPS31 (mitochondrial ribosomal protein S31)
- MRPS5 (mitochondrial ribosomal protein S5)
